Organism: Homo sapiens
Source: miEAA, GO Annotations indirect mature

microRNAs (154):
hsa-miR-5787 hsa-miR-520a-5p hsa-miR-4443 hsa-miR-4723-5p hsa-miR-19a-3p hsa-miR-4259 hsa-miR-6777-5p hsa-miR-149-3p hsa-miR-4665-5p hsa-miR-650 hsa-miR-1178-5p hsa-miR-519e-5p hsa-miR-6884-5p hsa-miR-6785-5p hsa-miR-15a-5p hsa-miR-4756-5p hsa-miR-3679-3p hsa-miR-4794 hsa-miR-375-3p hsa-miR-6735-5p hsa-miR-1321 hsa-miR-3127-3p hsa-miR-518c-5p hsa-miR-3175 hsa-miR-571
hsa-miR-4327 hsa-miR-4525 hsa-miR-6889-5p hsa-miR-6763-5p hsa-miR-4706 hsa-miR-155-5p hsa-miR-939-5p hsa-let-7b-5p hsa-miR-3659 hsa-miR-195-5p hsa-miR-206 hsa-miR-3116 hsa-miR-664a-5p hsa-miR-425-5p hsa-miR-5693 hsa-miR-7109-5p hsa-miR-378g hsa-miR-4700-5p hsa-miR-6797-5p hsa-miR-3150a-3p hsa-miR-4781-5p hsa-miR-5695 hsa-miR-6879-5p hsa-miR-873-5p hsa-miR-2861
hsa-miR-21-5p hsa-miR-1343-5p hsa-miR-194-3p hsa-miR-4722-5p hsa-miR-25-5p hsa-miR-6873-3p hsa-miR-5011-3p hsa-miR-6130 hsa-miR-136-5p hsa-miR-3616-3p hsa-miR-424-5p hsa-miR-6847-5p hsa-miR-6846-5p hsa-miR-16-5p hsa-miR-1286 hsa-miR-4697-5p hsa-miR-4728-5p hsa-miR-6870-5p hsa-miR-4731-5p hsa-miR-5196-5p hsa-miR-7855-5p hsa-miR-6817-3p hsa-miR-7843-5p hsa-miR-1292-3p hsa-miR-4747-5p
hsa-miR-4739 hsa-miR-4306 hsa-miR-326 hsa-miR-3714 hsa-miR-3202 hsa-miR-6848-5p hsa-miR-615-3p hsa-miR-3910 hsa-miR-7111-5p hsa-miR-328-3p hsa-miR-3152-3p hsa-miR-4505 hsa-miR-3613-3p hsa-miR-6826-3p hsa-miR-330-5p hsa-miR-561-3p hsa-miR-17-5p hsa-miR-125b-5p hsa-miR-185-5p hsa-miR-6803-5p hsa-miR-6133 hsa-miR-6764-3p hsa-miR-6751-5p hsa-miR-8085 hsa-miR-6883-5p
hsa-miR-27a-5p hsa-miR-4667-5p hsa-miR-7-5p hsa-miR-4644 hsa-miR-4697-3p hsa-miR-4632-5p hsa-miR-874-5p hsa-miR-2467-3p hsa-miR-6129 hsa-miR-5010-5p hsa-miR-6824-3p hsa-miR-3191-5p hsa-miR-515-5p hsa-miR-4661-3p hsa-miR-15b-5p hsa-miR-7110-3p hsa-miR-3612 hsa-miR-198 hsa-miR-485-5p hsa-miR-6838-5p hsa-miR-890 hsa-miR-7854-3p hsa-miR-5698 hsa-miR-3678-3p hsa-miR-124-3p
hsa-miR-320e hsa-miR-497-5p hsa-miR-525-5p hsa-miR-4254 hsa-miR-519d-5p hsa-miR-1228-5p hsa-miR-6069 hsa-miR-1249-5p hsa-miR-98-5p hsa-miR-4749-5p hsa-miR-5586-3p hsa-miR-6825-5p hsa-miR-4488 hsa-miR-506-3p hsa-miR-4486 hsa-miR-6134 hsa-miR-4436b-3p hsa-miR-613 hsa-miR-1275 hsa-miR-6731-5p hsa-miR-8089 hsa-miR-18a-3p hsa-miR-6127 hsa-miR-4257 hsa-miR-4510
hsa-miR-1237-5p hsa-miR-625-5p hsa-miR-922 hsa-miR-6756-3p

microRNA set: negative regulation of response to endoplasmic reticulum stress (GO:1903573)
